Disease: autosomal recessive nonsyndromic deafness 116
Species: Rattus norvegicus
Database: Alliance of Genome Resources disease annotations
Description: An autosomal recessive nonsyndromic deafness that has material basis in homozygous or compound heterozygous mutation in the CLDN9 gene on chromosome 16p13.3.
Identifier: DOID:0112162
Synonyms: autosomal recessive deafness 116; CLDN9-RELATED CONDITION; DFNB116; HEARING LOSS, AUTOSOMAL RECESSIVE 116
Parent terms: is a autosomal recessive nonsyndromic deafness
Evidence codes: IEA electronic annotation

Associated genes (1):
- Cldn9 (claudin 9): implicated via orthology, IEA based on CLDN9 (Hsa)
